GO0051591 response to camp
Rattus norvegicus, miEAA, miRWalk GO mature

microRNAs (6):
- rno-miR-1-3p
- rno-miR-133a-3p
- rno-miR-15b-5p
- rno-miR-16-5p
- rno-miR-29b-3p
- rno-miR-98-5p
